Organism: Schizosaccharomyces pombe
Source: PomBase single-locus phenotype annotations

Genes whose perturbation gives this phenotype (2):
- bqt4 (integral nuclear inner membrane protein Bqt4): bqt4delta (deletion, gel electrophoresis) PMID:31980821
- ter1 (ncRNA): ter1delta (deletion, gel electrophoresis) PMID:31980821

Phenotype: decreased telomere tethering at nuclear periphery during G0
A cellular process phenotype in which telomere tethering at the nuclear periphery is decreased during G0 phase.
Identifier: FYPO:0007419
Synonyms: decreased telomere anchoring at nuclear periphery during G0
Parent terms: is a abnormal telomere localization to nuclear periphery
